Organism: Homo sapiens
Source: Harmonizome dataset GeneRIF Biological Term Annotations
Set type: biological term
Association: gene-biological term associations from literature-supported statements describing functions of genes
Measurement: association by literature curation

Genes (31):
AKR1C3, APOH, CRK, CTLA4, EGF, EGFR, ESRRA, EZH2, FOXL2, GABBR1, HDAC4, HDAC7, HDAC8, IFRD1, IFRD2, ITGA2B, ITGB3, MPO, P2RX7, PARP1, PRMT1, PTK2B, PTPN22, RPGR, RPGRIP1,
RSPO1, SCN9A, SLC6A4, TAS2R38, TFPI, WNT4

Gene set: developments
